Gene set: Motor Cortex-cluster-SST+ CDH3+ Layer 3-5 GABAergic Neuron
Species: Homo sapiens
Database: Enrichr library Azimuth 2023
Set type: marker genes of a cell type
Resource: https://azimuth.hubmapconsortium.org/

Genes (9):
- CDH3 (cadherin 3)
- EDNRA (endothelin receptor type A)
- GDA (guanine deaminase)
- IGFBP5 (insulin like growth factor binding protein 5)
- LINC01399 (long independently transcribed non-coding RNA 1399)
- OTOF (otoferlin)
- POSTN (periostin)
- QRFPR (pyroglutamylated RFamide peptide receptor)
- SST (somatostatin)
